Organism: Danio rerio
Source: Alliance of Genome Resources disease annotations
Evidence codes: IEA electronic annotation

Associated genes (1):
- hao1 (hydroxyacid oxidase 1): implicated via orthology, IEA based on HAO1 (Hsa)

Disease: isolated glycolic aciduria
A carbohydrate metabolic disorder that is characterized by markedly elevated urinary and plasma glycolate without further metabolic disease consequences and that has material basis in homozygous mutation in the HAO1 gene on chromosome 20p12.
Identifier: DOID:0081464
Parent terms: is a carbohydrate metabolic disorder
